Organism: Mus musculus
Source: miEAA, GO Annotations indirect mature

microRNAs (3):
- mmu-miR-3102-5p
- mmu-miR-466q
- mmu-miR-1960

microRNA set: regulation of DNA-templated transcription initiation (GO:2000142)
